SALL1 (spalt like transcription factor 1)
Homo sapiens, ChIP-Atlas target genes

Method: ChIP-seq peaks within 5 kb of the transcription start site, averaged over public experiments; at most 1,000 genes are listed

Genes ranked by mean peak score (167):
GTPBP6, LOC102724652, CRYAA, MTRNR2L1, COL23A1, FRG2C, CNOT3, CCDC200, DUX4, USP17L22, USP17L20, CYP4F11, NPDC1, ENTPD2, FCMR, CDON, CASC3, STAT6, TLCD5, TEX19, LINGO1, WNT7B, LGR6, SPRING1, RNFT2,
GBA1, JPH2, PLEC, PARP10, NTN5, SPACA6, ZCCHC24, TSHZ2, PWWP2B, CT45A9, CT45A8, CT45A2, BRD7, SPAAR, ADARB1, UBE2QL1, MAN2B2, GPR137, CDRT4, FRG2, FOXS1, ACTN2, TMEM98, ZNF829, ZNF568,
OPRL1, FOXK1, C3, SPSB1, ZNF383, PIGQ, NHLRC4, IFNAR1, COL6A1, ZFP36, PLEKHG2, SLC22A7, CD300A, ZNF773, FSCN2, CCDC187, RALGDS, RAB7B, ZNF790, ZNF345, ARFGEF2, ZNF527, ASGR1, ARSA, BCL9,
GOLGA6L4, EXOC3L4, ASGR2, JPH3, SPDYE14, SPDYE10, ECE1, ZNF529, WASF2, LKAAEAR1, SERPINA12, CATSPERG, OLFM1, MAGEA9B, MAGEA9, HSFX2, HSFX1, ATP12A, PROZ, ATXN7L2, NR2F1, FZD8, TNFSF9, DPF1, STX16,
WSCD1, ADAMTSL2, TTYH1, UBE2I, NTNG2, ZNF565, ZNF146, ZNF566, PTP4A2, LOC100130520, CD300H, ZNF260, ADAMTS10, GAGE2C, GAGE2B, GAGE2A, CIC, NTN1, MGST2, TTC1, RASD2, MYEOV, SLC6A6, SIM2, KISS1,
MPP2, KCNAB2, RASGRF2, CALY, CA11, C2CD2, TMEM248, SLC26A11, SGSH, SMAP2, PLK5, CHUK, CADM4, PLD3, C19orf47, SELL, PVALEF, LMTK1, RABGAP1L, POLR2J3, ACTRT2, SULT2B1, RTP5, OPN4, CALML5,
RASGRF1, IDS, CHRNA7, ITPKC, COQ8B, EPB41L1, CHD4, TMEM114, DLGAP3, GCNT2, FNDC10, ERICH1, PAXBP1, LCK, BBC3, ACHE, CPN2
